VX-745
Homo sapiens, DSigDB

Evidence: kinase inhibitor profiling, MRC panel

Targets (1):
- MAPK14 (mitogen-activated protein kinase 14): 5.0% of control activity at 1.00uM; 4.0% of control activity at 10.00uM
